# non-syndromic X-linked intellectual disability 105

Organism: Drosophila melanogaster
Source: Alliance of Genome Resources disease annotations
Evidence codes: IEA electronic annotation

A non-syndromic X-linked intellectual disability characterized by borderline to moderate intellectual disability, variable poor or absent speech, and behavioral problems that has material basis in hemizygous mutation in the USP27X gene on chromosome Xp11.23.

Associated genes (1):
- not (non-stop): implicated via orthology, IEA based on USP27X (Hsa)

Identifier: DOID:0112036
Synonyms: INTELLECTUAL DISABILITY, X-LINKED 105; MRX105; USP27X-RELATED CONDITION; XLID105; X-linked intellectual developmental disorder 105; X-linked mental retardation 105
Parent terms: is a non-syndromic X-linked intellectual disability; is a X-linked recessive disease
